Compound: Tyr-D-Ala-Gly-Trp-Nle-Asp-Phe-NH2
Species: Homo sapiens
Database: Probes & Drugs

Targets (4):
- CCKAR (cholecystokinin A receptor): cellular pActivity 5.24
- CCKBR (cholecystokinin B receptor): cellular pActivity 6.84
- OPRD1 (opioid receptor delta 1): biochemical pActivity 7.35; cellular pActivity 9.28
- OPRM1 (opioid receptor mu 1): biochemical pActivity 6.8; cellular pActivity 7.92
